Organism: Homo sapiens
Source: GTRD 20.06
Method: at least one ChIP-seq meta-cluster of the factor in the promoter, -1000 to +100 bp from the transcription start site

Bound genes (38):
- ADI1P3 (acireductone dioxygenase 1 pseudogene 3)
- AL513477.2
- BMS1P4 (BMS1 pseudogene 4)
- BMS1P4-AGAP5 (BMS1P4-AGAP5 readthrough)
- CHCT1 (CHD1 helical C-terminal domain containing 1)
- CNN2 (calponin 2)
- CWC15 (CWC15 spliceosome associated protein)
- DCLK1 (doublecortin like kinase 1)
- DLL3 (delta like canonical Notch ligand 3)
- ENSG00000223824
- ENSG00000230021
- ENSG00000234680
- ENSG00000235266
- ENSG00000235316
- ENSG00000253907
- ENSG00000263963
- ENSG00000269749
- ENSG00000279300
- ETFBKMT (electron transfer flavoprotein subunit beta lysine methyltransferase)
- GGA2 (golgi associated, gamma adaptin ear containing, ARF binding protein 2)
- GLUD1P3 (glutamate dehydrogenase 1 pseudogene 3)
- KDM3A (lysine demethylase 3A)
- MTCO3P12 (MT-CO3 pseudogene 12)
- MTND5P11 (MT-ND5 pseudogene 11)
- NAPSB (napsin B aspartic peptidase (pseudogene))
- NBPF1 (NBPF member 1)
- NRAL (NRF2 regulation associated lncRNA)
- POLD1 (DNA polymerase delta 1, catalytic subunit)
- RAI14 (retinoic acid induced 14)
- RNU6-1243P (RNA, U6 small nuclear 1243, pseudogene)
- S100PBP (S100P binding protein)
- SLC33A1 (solute carrier family 33 member 1)
- TMEM192 (transmembrane protein 192)
- USP44 (ubiquitin specific peptidase 44)
- Y_RNA
- ZNF146 (zinc finger protein 146)
- ZNF565 (zinc finger protein 565)
- ZNF780A (zinc finger protein 780A)

Factor: ZNF354A (zinc finger protein 354A)
